Organism: Homo sapiens
Source: Enrichr library Enrichr Users Contributed Lists 2020
Set type: gene lists contributed by users
Resource: https://maayanlab.cloud/Enrichr

Genes (172):
ARHGAP25, ITGB2, PRKCQ, SLC25A45, PLA2G1B, HNMT, RPS6KA1, TBC1D21, INPP4B, TSPAN8, CORO1A, GSTM5, COTL1, AKNA, SLC25A43, KCNK6, RIN3, LGALS3BP, SUSD3, PLPP7, LRRFIP1, TBX4, LRRC25, AK8, PLTP,
IL12RB2, FHIT, IRF5, CADM1, FAM3B, TBXAS1, NAT2, MYLK3, FCGR2C, FCGR2A, TMEM156, SAPCD1, PTGS1, NAT1, STON1-GTF2A1L, SAMSN1, EPN1, PLCG2, STON1, PLCB2, CD84, AMOTL1, CCDC88B, HEMGN, LRP11,
ARHGAP30, TREML2, PDCD1LG2, AFF3, TAOK3, ADGRG5, RASSF5, PIK3CD, GNG2, PF4V1, TNRC18, PDE4B, MYO1G, TMEM176B, FGD3, ALDOC, TMEM176A, SLA, RNF180, SLC41A3, UCP2, GDPD3, AIM2, CLEC10A, TYROBP,
CCDC180, CCDC160, GALNT6, ARHGEF10L, DDX25, INPP5D, SYT3, APOBEC1, SPI1, DOCK2, RGS1, SPP1, CD180, NCF2, ANK3, TGM1, MYO1E, FAT3, TMEM229B, RAB44, TNFRSF13B, KCNQ1, LPCAT2, EPHB2, RAP1GAP2,
UNC5CL, ZBTB32, RCSD1, DENND1C, MYO1F, CTTNBP2NL, SCRT1, SLC28A2, SNX20, CELF2, CORO2A, ALOX5, GP9, FMNL1, PLXDC1, ARHGAP15, TENM4, PDE10A, THY1, PF4, ADGRG7, ALOX5AP, WDFY4, KIFC3, UPP1,
FCGR2B, MBD1, TEK, CD163, NFAM1, KCNAB2, HACD4, ADGRF3, APOBR, ZBTB8B, NPC1L1, RNASE6, TCP11L2, NCF1C, ANPEP, SYK, ARHGEF18, BCAM, VRTN, PCTP, MUC3B, SLC2A5, SPNS3, MYH3, KLHL41,
PDLIM2, HCLS1, CD276, HPN, GSTM1, SLC52A3, PTPRC, MUC3A, NCF1B, GSPT2, PDE1B, AQP9, SLC2A9, SCN10A, P2RX1, RIPOR2, NCF1, CYSLTR1, ARHGEF6, RNASEL, NCKAP1L, CD86

Gene list: Comparison between MEL and MELR
